Organism: Homo sapiens
Source: miEAA, miRPathDB GO Biological process mature

microRNAs (4):
hsa-miR-125b-1-3p, hsa-miR-148a-3p, hsa-miR-198, hsa-miR-425-5p

microRNA set: negative regulation of stress fiber assembly
